Organism: Homo sapiens
Source: Enrichr library lncHUB lncRNA Co-Expression
Set type: genes whose expression correlates most with the named gene across public RNA-seq samples
Resource: https://amp.pharm.mssm.edu/lnchub/

Genes (100):
TICAM2, EEF1A1, MED7, STBD1, MCFD2, FMO4, COMMD10, CRP, PELO, ZCCHC9, HNRNPCL1, HABP2, LYSMD3, HNMT, HDAC3, ARSK, TM4SF4, GINM1, TTC1, RIOK2, MYF5, CISD2, NDUFAF1, BLOC1S5, ATG4A,
CHRNA1, IMMP2L, HNRNPCL2, NUDT12, UBXN6, FAM47E-STBD1, PRPS1L1, SLC25A30, NHSL2, GBE1, PPIAL4D, HSD17B11, ATP5MGL, YIPF5, SIRT4, PPIAL4E, PTGFR, PPIAL4A, NACA2, GSTO1, NDUFS4, RAD17, EIF2B3, PHAX, LYPLAL1,
PRR23D1, AK6, FGF16, PPIAL4F, ARL15, SIL1, F5, ONECUT1, MBOAT4, OR2I1, MRPS27, MAN2A1, SLU7, SETSIP, RABGGTB, THG1L, TBCA, RNF14, PRR23D2, CHST4, DCDC2, HINT1, CAMLG, GMPR2, ZNF277,
SLC9B1, HARS2, FAM114A2, HELQ, ANXA9, INSIG2, ZMAT2, GIN1, UBE2B, UBE2L5, ANP32D, CERS2, CRADD, IGBP1, PDGFD, P4HA2, RPEL1, CTAGE1, UROD, HSPA9, CSNK1A1L, CWC27, TTC33, GMCL2, PPP1R2B

Gene set: LINC01848
